Curated Gene Ontology annotations of one organism
Evidence codes: ISS sequence or structural similarity

absorption of visible light (biological process, GO:0016038)
- SWS1 (G-protein coupled receptors family 1 profile domain-containing protein): involved in, ISS
- SWS2 (G-protein coupled receptors family 1 profile domain-containing protein): involved in, ISS

Organism: Setophaga caerulescens
